Sarcophyton glaucum: curated Gene Ontology annotations
Source: UniProt-GOA
Evidence codes: ISS sequence or structural similarity

mitochondrial inner membrane (cellular component, GO:0005743)
- MT-CYB (Cytochrome b): located in, ISS
